Gene list: long-term memory
Species: Homo sapiens
Database: Harmonizome dataset GO Biological Process Annotations 2023
Description: The memory process that deals with the storage, retrieval and modification of information a long time (typically weeks, months or years) after receiving that information. This type of memory is typically dependent on gene transcription regulated by second messenger activation. (Gene Ontology, GO_0007616)
Link: http://amigo.geneontology.org/amigo/term/GO_0007616
Set type: biological process
Association: gene-biological process associations from curated gene annotations
Measurement: association by literature curation

Genes (21):
- NFATC4 (nuclear factor of activated T cells 4)
- CAMK2N1 (calcium/calmodulin dependent protein kinase II inhibitor 1)
- PJA2 (praja ring finger ubiquitin ligase 2)
- CPEB3 (cytoplasmic polyadenylation element binding protein 3)
- SLC2A4 (solute carrier family 2 member 4)
- CAMK4 (calcium/calmodulin dependent protein kinase IV)
- NTF4 (neurotrophin 4)
- EIF2AK4 (eukaryotic translation initiation factor 2 alpha kinase 4)
- PRNP (prion protein (Kanno blood group))
- LRCH4 (leucine rich repeats and calponin homology domain containing 4)
- SGK1 (serum/glucocorticoid regulated kinase 1)
- APOE (apolipoprotein E)
- LRRC66 (leucine rich repeat containing 66)
- LDLR (low density lipoprotein receptor)
- NPAS4 (neuronal PAS domain protein 4)
- RASGRF1 (Ras protein specific guanine nucleotide releasing factor 1)
- NOL3 (nucleolar protein 3)
- SHANK1 (SH3 and multiple ankyrin repeat domains 1)
- CALB1 (calbindin 1)
- KAT2A (lysine acetyltransferase 2A)
- RGS14 (regulator of G protein signaling 14)
